GO term: cellular response to bile acid
Species: Bos taurus
Database: Gene Ontology annotations
Description: Any process that results in a change in state or activity of a cell (in terms of movement, secretion, enzyme production, gene expression, etc.) as a result of a bile acid stimulus.
Identifier: GO:1903413
Parent terms: is a cellular response to lipid; is a cellular response to oxygen-containing compound; is a response to bile acid
Aspect: biological process
Evidence codes: IEA electronic annotation

Genes annotated directly: involved in, IEA (4):
- GPBAR1 (G protein-coupled bile acid receptor 1)
- ABCB4 (ATP binding cassette subfamily B member 4)
- DGKQ (diacylglycerol kinase theta)
- NR1H4 (nuclear receptor subfamily 1 group H member 4)
